Drugs and their targets in the Therapeutic Target Database (DSigDB)
Organism: Homo sapiens

Lacosamide: drug s of SCN11A; enhancer of SCN11A
lidocaine: drug s of SCN11A; blocker of SCN11A
OXCARBAZEPINE: drug s of SCN11A; blocker of SCN11A
QX-314: blocker of SCN11A
SureCN7423937: blocker of SCN11A
zonisamide: drug s of SCN1A; blocker of SCN1A
phenacemide: drug s of SCN1A; blocker of SCN1A
Levetiracetam: antagonist of HTR3A; drug s of HTR3A, SCN1A; blocker of SCN1A
CHEMBL334104: inhibitor of SCN3A, SCN1A
CHEMBL118682: inhibitor of SCN3A, SCN1A
Lifarizine: inhibitor of SCN3A, SCN1A
CHEMBL330800: inhibitor of SCN3A, SCN1A
CHEMBL417155: inhibitor of SCN3A, SCN1A
CHEMBL119494: inhibitor of SCN3A, SCN1A
CHEMBL287713: inhibitor of SCN3A, SCN1A
CHEMBL39043: inhibitor of SCN3A, SCN1A
CHEMBL332257: inhibitor of SCN3A, SCN1A
CHEMBL41666: inhibitor of SCN3A, SCN1A
CHEMBL289499: inhibitor of SCN3A, SCN1A
CHEMBL118603: inhibitor of SCN3A, SCN1A
CHEMBL331942: inhibitor of SCN3A, SCN1A
CHEMBL327057: inhibitor of SCN3A, SCN1A, CACNA1H
LIDOFLAZINE: inhibitor of SCN3A, SCN1A, SLC29A1
CHEMBL525818: inhibitor of SCN3A, SCN4A
PD-85639: inhibitor of SCN3A, SCN5A, SCN1A
Lubeluzole: inhibitor of SCN3A, SCN5A, SCN1A
CCNCSAKWCRDHSRCC: inhibitor of SCN4A
CCNCSSKWCRDHARCC: inhibitor of SCN4A
ZNCCNCSSKWCRDHSRCC: inhibitor of SCN4A
CCACSSKWCRDHSRCC: inhibitor of SCN4A
5-(4-phenoxyphenyl)-1H-pyrazole: inhibitor of SCN4A
CHEMBL38031: inhibitor of SCN4A
ZRCCNCSSKWCRDHSRCC: inhibitor of SCN4A
CCNCASKWCRDHSRCC: inhibitor of SCN4A
CCNCSSKWCRAHSRCC: inhibitor of SCN4A
UNII-0KN11H90GF: inhibitor of SCN4A, SCN9A
Encainide: drug s of SCN5A; blocker of SCN5A
INDECAINIDE: drug s of SCN5A; blocker of SCN5A
ethotoin: drug s of SCN5A; blocker of SCN5A
tocainide: drug s of SCN5A; blocker of SCN5A
